Disease: autosomal recessive intellectual developmental disorder 70
Species: Rattus norvegicus
Database: Rat Genome Database disease ontology annotations
Description: An autosomal recessive intellectual developmental disorder that is characterized primarily by impaired intellectual developmen and that has material basis in homozygous mutation in the RSRC1 gene on chromosome 3q25.
Identifier: DOID:0081231
Synonyms: Mental Retardation, Autosomal Recessive 70; MRT70; RSRC1-related disorder
Parent terms: is a autosomal recessive intellectual developmental disorder
Evidence codes: ISO sequence orthology

Genes annotated directly (1):
- Rsrc1 (arginine and serine rich coiled-coil 1): ISO from OMIM; ISO from ClinVar PMID:25741868
